GO term: dopamine neurotransmitter receptor activity, coupled via Gi/Go
Species: Macaca mulatta
Database: Gene Ontology annotations
Description: Combining with the neurotransmitter dopamine and activating adenylate cyclase via coupling to Gi/Go to initiate a change in cell activity.
Identifier: GO:0001591
Parent terms: is a dopamine neurotransmitter receptor activity
Aspect: molecular function
Evidence codes: IBA biological aspect of ancestor; IEA electronic annotation

Genes annotated directly (3):
- DRD3 (dopamine receptor D3): enables, IBA; IEA
- DRD4 (dopamine receptor D4): enables, IBA; IEA
- DRD2 (dopamine receptor D2): enables, IBA; IEA
